Organism: Rattus norvegicus
Source: Gene Ontology annotations
Aspect: biological process
Further genes annotated only to more specific terms: 691
Evidence codes: ISO sequence orthology

Genes annotated directly (2):
- Abcc1 (ATP binding cassette subfamily C member 1): acts upstream of or within, ISO
- Wdtc1 (WD and tetratricopeptide repeats 1): acts upstream of or within, ISO

GO term: intracellular chemical homeostasis
A homeostatic process involved in the maintenance of a steady state level of a chemical within a cell.
Identifier: GO:0055082
Synonyms: cellular chemical homeostasis
Parent terms: is a cellular homeostasis; is a chemical homeostasis
Child terms with annotated genes: intracellular glucose homeostasis (184); intracellular monoatomic ion homeostasis (476); intracellular water homeostasis (10); intracellular polyamine homeostasis (1); intracellular phosphate ion homeostasis (11); intracellular oxygen homeostasis (9); intracellular nitric oxide homeostasis (2); intracellular triglyceride homeostasis (10); intracellular amino acid homeostasis (15); intracellular sphingolipid homeostasis (5); intracellular ammonium homeostasis (1); intracellular nitrogen homeostasis (2)
